# intestinal lipid absorption (GO:0098856)

Organism: Homo sapiens
Source: miEAA, GO Annotations indirect mature

microRNAs (79):
hsa-miR-106a-5p hsa-miR-106b-5p hsa-miR-1245a hsa-miR-1252-3p hsa-miR-1273h-3p hsa-miR-128-3p hsa-miR-17-5p hsa-miR-20a-5p hsa-miR-20b-5p hsa-miR-216a-3p hsa-miR-219a-2-3p hsa-miR-219b-3p hsa-miR-223-5p hsa-miR-24-3p hsa-miR-2467-3p hsa-miR-27a-3p hsa-miR-27b-3p hsa-miR-3120-3p hsa-miR-3136-3p hsa-miR-324-5p hsa-miR-328-3p hsa-miR-335-3p hsa-miR-335-5p hsa-miR-3609 hsa-miR-3646
hsa-miR-3667-5p hsa-miR-3675-3p hsa-miR-3678-3p hsa-miR-3681-3p hsa-miR-375-3p hsa-miR-3919 hsa-miR-4284 hsa-miR-4482-3p hsa-miR-451b hsa-miR-4684-3p hsa-miR-4696 hsa-miR-4796-3p hsa-miR-4797-3p hsa-miR-4797-5p hsa-miR-510-5p hsa-miR-511-3p hsa-miR-513a-5p hsa-miR-519d-3p hsa-miR-520f-5p hsa-miR-526b-3p hsa-miR-545-5p hsa-miR-548ac hsa-miR-548ae-3p hsa-miR-548ah-3p hsa-miR-548ah-5p
hsa-miR-548aj-3p hsa-miR-548am-3p hsa-miR-548aq-3p hsa-miR-548az-5p hsa-miR-548bb-3p hsa-miR-548d-3p hsa-miR-548h-3p hsa-miR-548j-3p hsa-miR-548t-5p hsa-miR-548x-3p hsa-miR-548z hsa-miR-5591-3p hsa-miR-5683 hsa-miR-576-3p hsa-miR-586 hsa-miR-633 hsa-miR-6501-3p hsa-miR-6504-3p hsa-miR-660-5p hsa-miR-6773-3p hsa-miR-7155-3p hsa-miR-7159-3p hsa-miR-744-3p hsa-miR-8057 hsa-miR-8062
hsa-miR-8066 hsa-miR-8068 hsa-miR-8079 hsa-miR-93-5p
